Organism: Mus musculus
Source: TFLink, small-scale evidence

Targets (16):
- Ccnd1 (cyclin D1): inferred by curator [TRRUST]; PMID 10464245, 29087512, 9990041
- Cebpa (CCAAT/enhancer binding protein alpha): inferred by curator [TRRUST]; PMID 29087512, 11243868
- Entpd1 (ectonucleoside triphosphate diphosphohydrolase 1): chromatin immunoprecipitation assay, inferred by curator [GTRD, TRRUST]; PMID 20178980, 29087512, 27924024
- Fgf21 (fibroblast growth factor 21): inferred by curator [TRRUST]; PMID 29087512, 25055037
- Fos (Fos proto-oncogene, AP-1 transcription factor subunit): chromatin immunoprecipitation assay, inferred by curator [GTRD, TRRUST]; PMID 21069729, 29087512, 27924024
- Gabrb3 (GABRB3, gamma-aminobutyric acid type A receptor subunit beta 3): inferred by curator [TRRUST]; PMID 29087512, 8703044
- Il23a (interleukin 23, alpha subunit p19): chromatin immunoprecipitation assay, inferred by curator [GTRD, TRRUST]; PMID 18802055, 29087512, 27924024
- Ins2 (insulin II): chromatin immunoprecipitation assay, inferred by curator [GTRD, TRRUST]; PMID 29087512, 21278380, 27924024, 10909971
- Per1 (period circadian clock 1): chromatin immunoprecipitation assay, inferred by curator [GTRD, TRRUST]; PMID 15226430, 29087512, 27924024
- Pparg (peroxisome proliferator activated receptor gamma): inferred by curator [TRED, TRRUST]; PMID 17202159, 29087512, 11243868
- Rela (Rela proto-oncogene, NFKB subunit): chromatin immunoprecipitation assay, inferred by curator [GTRD, TRRUST]; PMID 29087512, 21350211, 27924024
- Rhob (ras homolog family member B): chromatin immunoprecipitation assay, inferred by curator [GTRD, TRRUST]; PMID 11160903, 29087512, 27924024
- Serpinb5 (serine (or cysteine) peptidase inhibitor, clade B, member 5): chromatin immunoprecipitation assay, inferred by curator [GTRD, TRRUST]; PMID 29087512, 17700520, 27924024
- Sox9 (SRY (sex determining region Y)-box 9): chromatin immunoprecipitation assay, inferred by curator [GTRD, TRRUST]; PMID 24144697, 29087512, 27924024
- Tnf (tumor necrosis factor): inferred by curator [TRRUST]; PMID 12509451, 29087512
- Ucp1 (uncoupling protein 1 (mitochondrial, proton carrier)): inferred by curator [TRRUST]; PMID 15024092, 29087512

Transcription factor: Atf2 (activating transcription factor 2)
